GO term: double-strand break repair via nonhomologous end joining
Species: Candida tropicalis MYA-3404
Database: Gene Ontology annotations
Description: The repair of a double-strand break in DNA in which the two broken ends are rejoined with little or no sequence complementarity. Information at the DNA ends may be lost due to the modification of broken DNA ends. This term covers instances of separate pathways, called classical (or canonical) and alternative nonhomologous end joining (C-NHEJ and A-NHEJ). These in turn may further branch into sub-pathways, but evidence is still unclear.
Identifier: GO:0006303
Synonyms: NHEJ
Parent terms: is a double-strand break repair
Aspect: biological process
Evidence codes: IEA electronic annotation

Genes annotated directly (2):
- CAS1 (ATP-dependent DNA helicase): acts upstream of or within, IEA
- YKU80 (ATP-dependent DNA helicase): acts upstream of or within, IEA
